# PADI2

Organism: Homo sapiens
Source: Harmonizome dataset Pathway Commons Protein-Protein Interactions
Set type: interacting protein
Association: protein-protein associations from low-throughput or high-throughput protein-protein interaction data
Measurement: association by data aggregation

peptidyl arginine deiminase, type II. This gene encodes a member of the peptidyl arginine deiminase family of enzymes, which catalyze the post-translational deimination of proteins by converting arginine residues into citrullines in the presence of calcium ions. The family members have distinct substrate specificities and tissue-specific expression patterns. The type II enzyme is the most widely expressed family member. Known substrates for this enzyme include myelin basic protein in the central nervous system and vimentin in skeletal muscle and macrophages. This enzyme is thought to play a role in the onset and progression of neurodegenerative human disorders, including Alzheimer disease and multiple sclerosis, and it has also been implicated in glaucoma pathogenesis. This gene exists in a cluster with four other paralogous genes. [provided by RefSeq, Jul 2008] (NCBI Entrez Gene Database, 11240)

Genes (311):
ABCA1, ABCA9, ABCB1, ABRA, ACACA, ACACB, ACTC1, ADAMTS20, ADNP, AGK, AGPAT1, AHNAK, AHNAK2, AIFM2, AJAP1, ALPK3, ANLN, AP4B1, ARFGAP1, ARG1, ARID4B, ARID5B, ATM, ATP5F1C, ATP5PO,
ATP6V1D, BAHCC1, BICRA, BPTF, BRD10, BRWD1, BUB1, C4A, CACNA1G, CALCOCO2, CALD1, CAVIN3, CBFB, CCM2L, CDC26, CDC42EP1, CDK5RAP2, CDV3, CENPV, CEP170, CEP55, CFAP91, CFL1, CHAF1B, CKAP4,
CLEC11A, CLSTN1, CNOT11, CNOT4, CNTN5, CPSF2, CROCC, CSF1, CSMD2, CTBP1, CTR9, CYBA, CYP2U1, DACT1, DDX24, DDX47, DDX51, DENND3, DENND6B, DHX58, DIP2B, DIRAS2, DNAH8, DNAJB12, DPM1,
DUSP15, DYNC1LI1, DYNLRB1, EHHADH, ELFN1, EP400, EPC1, ERBIN, ERP44, ETV3, ETV6, EXOSC1, FAF2, FAM117B, FANCM, FASTKD1, FERMT3, FLNA, FN1, FOSL2, FOXC2, FRMD6, FRMPD4, FZD10, FZR1,
GABRR1, GEMIN5, GFPT1, GPR158, GSK3B, GTF3C4, H1-1, H2AC4, H2AZ1, H2BC14, H3-3A, HADHB, HCFC2, HIRA, HK1, HNRNPC, HOXA10, HOXB5, HSD17B4, HSPB1, IGF2BP2, IL16, IL1B, IMMT, INSM1,
ITGAL, JUN, KALRN, KANK2, KARS1, KCNG3, KIAA0319, KIF12, KIF20B, KLF10, KMT2A, LBX2, LCN12, LGALS1, LGALS7B, LIMS1, LOX, LRP1B, LUZP1, MAGEB10, MAGI1, MAP1A, MAP3K1, MAP3K5, MAP3K7,
MAP7D1, MAST4, MATN4, MAX, MCF2L2, MCM4, MCTP2, MED12L, MFHAS1, MIB1, MIDEAS, MRGBP, MRPL14, MRTFA, MTRF1, MUC3A, MUC5AC, MYC, MYO18A, MYO1D, NAIP, NAV3, NCOR1, NCOR2, NFIL3,
NOMO2, NPC1L1, NPR1, NPTX2, NRDC, NUP98, OBSCN, OPHN1, OTUD4, PALD1, PCBP2, PDHA2, PDLIM4, PDS5B, PFDN2, PGD, PHF20, PHF6, PITX2, PKM, PLA2G4A, PLEKHH1, PLOD2, PML, POLG,
POLR3A, POP4, PPA2, PPIP5K2, PPP2R3B, PREX2, PRG4, PRKAR1B, PRR11, PRRC2A, PSMA3, PSMC1, PSMD2, PTBP1, QPCTL, RAB11FIP5, RAD50, RAG1, RALGAPA1, RBFA, RBFOX2, RBM10, RBM39, RFX7, RIMS2,
RPL26L1, RPP30, RPRD2, RPS16, RPS2, RPS21, RPS27L, RRM1, RRP1B, RUNX1, RUNX2, SACS, SAMD9L, SBNO2, SDF4, SDHA, SEC11C, SERPINH1, SETX, SGO2, SH3RF1, SHANK2, SHE, SIPA1L3, SLC25A10,
SMARCA5, SMC6, SMTN, SMYD4, SNRPD2, SNRPF, SNX19, SPATA31H1, SQOR, ST6GALNAC6, SUCLG1, SUCLG2, SYNE1, TAF2, TBL2, TDG, TENM2, TEX2, TMEM131L, TMPRSS11A, TNFRSF18, TNPO1, TNR, TNS2, TPH1,
TPP1, TRABD2A, TRAK1, TRAP1, TRPM1, TRRAP, TUBA4A, TUBB3, TUBB6, TUFM, TXN, UBA1, UBA52, UBC, UBTF, UQCRFS1, USP10, USP36, USP48, WDFY3, WIPF1, XKRX, XYLT1, YAF2, ZBTB18,
ZBTB40, ZC3H18, ZC3H7B, ZFHX3, ZNF106, ZNF354B, ZNF541, ZNF586, ZNF703, ZNF740, ZZEF1

Link: http://www.ncbi.nlm.nih.gov/gene/11240
